# decreased DNA primase activity

Organism: Schizosaccharomyces pombe
Source: PomBase single-locus phenotype annotations

A molecular function phenotype in which the observed rate of DNA primase activity is decreased.

Genes whose perturbation gives this phenotype (1):
- cdc23 (MCM-associated protein Mcm10): cdc23-E586A (amino_acid_mutation, Not assayed or wild type, Enzyme assay data) PMID:16720577; cdc23-D587A (amino_acid_mutation, Not assayed or wild type, Enzyme assay data) PMID:16720577; cdc23-D588A (amino_acid_mutation, Not assayed or wild type, Enzyme assay data) PMID:16720577

Identifier: FYPO:0003997
Synonyms: reduced DNA primase activity
Parent terms: is a decreased catalytic activity; is a abnormal DNA primase activity
